Organism: Homo sapiens
Source: ChEA3 tissue library, urinary
Content: genes co-expressed with the factor in samples of this tissue

Co-expressed genes (300):
HNRNPH3, CHAT, TEX46, RPS27P25, RP11-344N17.15, TMSB4XP3, SMARCD3, PDE6D, MCF2, AC093716.1, SPSB4, OR51A5P, LINGO1, APEX1, RP11-639E23.1, BRSK1, DNM1P17, TBKBP1, TEAD2, RP11-353J17.3, FGD1, FAM170A, OR5BE1P, KCNN1, RP11-226P1.1,
RAB28P3, MTND5P41, AC068135.1, RP11-128A6.3, HOXC4, SHC2, CTC-359D24.3, CCDC42, MAGED4B, OR5F2P, RP11-45J1.1, CBX3P8, HMGB1P26, GPR119, RP11-50I19.1, CLIC4P2, MTCO3P31, RP1-69B13.2, CTC-457E21.4, OR13C1P, ISCA1P6, PKMP3, RAC1P8, CABP2, CTD-2342I9.1,
H2ACP1, BAK1P1, OR4C9P, RP11-1217F2.20, EEF1A1P37, NPM1P51, OR52J3, DGAT2L6, MTND4P22, RPS12P31, OR1I1, MTND5P21, RCC2P6, RP11-646E18.3, C20orf96, AC009237.13, RP11-983C2.1, TOMM22P3, ETF1P3, BTBD7P2, RP11-60E8.3, PCDHGC4, MACROH2A2, OR7E39P, RBMY3AP,
ACTR6P1, RP11-6J24.3, BTF3P2, AC007204.3, OR4K15, MTND5P13, DCLRE1CP1, IGKV1OR2-108, MARK3P3, RP11-810F22.1, MS4A18, RP11-25L5.2, RP11-89A16.1, CTB-79E8.3, KRTAP10-5, FRG2DP, RP11-589F4.2, MTND2P40, RP11-798K23.3, NACAP2, MTND5P6, CBLN3, BX682235.1, SYN1, OR4K17,
MTCO3P35, NPAS4, OR6C65, TAFA5, MTND4P31, RP11-114M1.3, LL22NC03-80A10.11, RP11-395L14.13, HMGB1P37, RP3-388N15.2, OR1D2, AC013404.1, RPL21P8, MTCO2P31, RP11-249L12.1, MTATP6P20, RP11-102D18.1, MRPS36P2, DNAJC19P8, PTMAP6, RP11-646J21.7, SMIM43, RP11-368P15.2, OR1N2, NLRP14,
MTND2P8, RP11-307O1.1, CA11, GSTA9P, RP11-73B8.3, CYP2F2P, RPL7P37, USP27X, MRPL35P4, TAS2R1, RCOR2, AKAP8L, ZNF821, RP11-357G3.1, TPMTP4, DLG4, RPL31P33, RP11-292K15.2, RP11-148O7.2, TMEM59L, TARDBPP2, RP4-756H11.5, OR1H1P, RETNLB, RP11-684B20.1,
APBB3, CTD-2119L1.1, DUSP8P5, TECTA, NFATC4, RP11-626I20.2, RASD2, OR13C8, SNX32, RP11-40G16.1, HMGB1P13, A3GALT2, RP11-6B19.3, RP11-337C18.4, SDR39U1, C2CD4C, CTC-258N23.3, IL9RP2, ATAT1, RP11-152F13.10, C16orf78, CTD-2008O4.1, CYCSP28, OR2T6, MTND2P4,
DNAJB8, OR8K4P, MTND2P15, BPIFA4P, RP11-369K16.1, PIANP, NUP58P1, RP11-526I8.2, ST8SIA2, OR7A18P, RP11-305A4.5, RPL7P18, RP1-53C18.3, H2BW2, MTCO2P18, TSPYL2, AC064836.3, AC005262.4, OLFM2, USP11, MTCYBP20, RP11-510M2.4, SMR3A, SIX5, SMARCD1,
MTCYBP24, LRRC4B, HOXD10, UGT3A2, GNRH1, RP11-355I22.8, FBXO10, EPS15L1, PLPPR3, HMGN1P33, OR9G3P, PBX2, RP11-420H19.3, SELENOV, HOXC6, EIF4BP2, SRSF10P1, FAM156B, IFNA6, TRIM64C, SSBP3, NPIPP1, RPL35P2, HOXC5, HOXA5,
RP11-170N16.1, PHF5AP1, RP11-191L9.5, CDO1, GDI1, HIGD1AP8, IGHEP2, MTND5P19, CACYBPP1, RPL7AP61, IGHV1OR16-3, OR51B6, GCSHP4, LCE5A, CNIH2, MTATP6P3, RP1-128O3.5, MTCO1P49, GABBR1, RP11-57G22.1, ZCCHC3, PRR36, PDLIM1P4, EMILIN3, MROH8,
RAB28P4, CCDC74B, CASC3, MTATP6P18, MTCO1P54, RP11-407N17.2, DRD2, GPRASP2, MATCAP1, SERTM1, MTCO3P20, MTND1P14, CLEC12B, RP11-797J4.1, IGDCC3, ANKRD13B, RPS23P2, NASP, KRTAP10-1, ZMYM3, MMP26, BEX4, RPL36AP41, STOX1, PHF21B,
BCL7A, CEACAM18, TRIM51DP, RP11-40B20.1, DXO, AC009237.4, FXYD7, RP11-338I24.1, AC007237.2, TPSD1, DTX3, OR9L1P, ZNF580, PABPN1, SEPTIN6, CCNB1IP1, ATXN7L2, OR10J8P, WASF1, H1-10, ADGRG2, OR4A12P, PTOV1, CDH20, IP6K2

Transcription factor: ZNF177 (zinc finger protein 177)
